Organism: Homo sapiens
Source: Probes & Drugs

Targets (6):
- CYP2A5: biochemical pActivity 6.1
- CYP2A6 (cytochrome P450 family 2 subfamily A member 6): biochemical pActivity 6.01; cellular pActivity 6.66
- CYP2B6 (cytochrome P450 family 2 subfamily B member 6): biochemical pActivity 4.23
- CYP2C19 (cytochrome P450 family 2 subfamily C member 19): biochemical pActivity 4.25
- CYP2C9 (cytochrome P450 family 2 subfamily C member 9): biochemical pActivity 4.02
- CYP3A4 (cytochrome P450 family 3 subfamily A member 4): biochemical pActivity 4.25

Compound: PD218446
